Relations of Homo sapiens PC in curated interaction databases, through Pathway Commons

PC interacts with ACACA (BioGRID) [PMID 24981860]; ACE2 (BioGRID) [PMID 36057605]; ADAM7 (BioGRID) [PMID 33961781]; ADRB2 (BioGRID) [PMID 23798571]; AGR2 (BioGRID) [PMID 30575818]; AGRN (BioGRID) [PMID 29872149]; AK4 (BioGRID) [PMID 33961781]; AMACR (BioGRID) [PMID 33961781]; ANLN (BioGRID) [PMID 31586073]; ANTXR1 (IntAct/BioGRID) [PMID 26186194, 28514442]; ARF3 (BioGRID) [PMID 35844135]; ARF4 (BioGRID) [PMID 35844135]; ARF5 (BioGRID) [PMID 35844135]; ARL10 (BioGRID) [PMID 35844135]; ARL4D (BioGRID) [PMID 35844135]; ARL5A (BioGRID) [PMID 35844135]; ASS1 (IntAct/BioGRID) [PMID 28514442, 33961781]; ATF1 (BIND) [PMID 15806162]; ATF2 (BIND) [PMID 15546613]; ATP1A1 (BioGRID) [PMID 26344197]; ATXN3 (BioGRID) [PMID 30455355]; B3GNT2 (BioGRID) [PMID 33961781]; BAGE2 (BioGRID) [PMID 33961781]; BCL3 (BIND) [PMID 15829968]; BGLT3 (BioGRID) [PMID 32347575].
PC interacts with BIRC3 (BioGRID) [PMID 30948266]; BPNT1 (IntAct/BioGRID) [PMID 28514442, 33961781]; BRD7 (BioGRID) [PMID 30940648]; BTRC (BioGRID) [PMID 37689310]; C1QTNF9B (BioGRID) [PMID 33961781]; CAD (BioGRID) [PMID 26344197]; CANX (BioGRID) [PMID 26344197]; CAVIN3 (BioGRID) [PMID 22939629]; CCNF (BioGRID) [PMID 33729478, 36114006]; CCT3 (BioGRID) [PMID 26344197]; CCT6A (BioGRID) [PMID 26344197]; CDC34 (BioGRID) [PMID 29564676]; CDH2 (BioGRID) [PMID 22939629]; CDK7 (BioGRID) [PMID 36042349]; CEP135 (IntAct) [PMID 35709258]; CFTR (IntAct) [PMID 36012204]; CHUK (BIND) [PMID 15494311, 15808510]; CLEC16A (BioGRID) [PMID 36538041]; COPB1 (BioGRID) [PMID 26344197]; CREB1 (BIND) [PMID 15806162]; CREBBP (BIND) [PMID 15808510]; CSK (BioGRID) [PMID 35831314]; CTNNB1 (BIND) [PMID 15592430, 15829968]; CYP27A1 (BioGRID) [PMID 26344197]; DCAF15 (BioGRID) [PMID 31452512].
PC interacts with DCAF4 (BioGRID) [PMID 37689310]; DCAF6 (BioGRID) [PMID 37689310]; DEFA5 (IntAct/BioGRID) [PMID 28514442, 33961781]; DET1 (BioGRID) [PMID 37689310]; DISC1 (IntAct/BioGRID) [PMID 29961565]; DNASE2B (BioGRID) [PMID 26186194]; DTWD2 (BioGRID) [PMID 26186194]; DVL2 (BioGRID) [PMID 34299191]; DYNLL1 (IntAct/BioGRID) [PMID 26496610]; DYNLT1 (BioGRID) [PMID 28718761]; DYRK2 (IntAct) [PMID 32707033]; E2F1 (BIND) [PMID 11799067, 15574337]; E2F2 (BIND) [PMID 15574337]; E2F3 (BIND) [PMID 15574337]; E2F4 (BIND) [PMID 11799067, 15525513, 15782160]; EFTUD2 (BioGRID) [PMID 28515276]; EGFR (BioGRID) [PMID 24797263]; ELK1 (BIND) [PMID 15806162]; EP300 (BIND) [PMID 15494311]; EPHA7 (IntAct/BioGRID) [PMID 28514442]; ERBB2 (BIND/IntAct/BioGRID) [PMID 15380516, 26496610]; ERCC3 (BIND) [PMID 15893730]; ESR1 (BIND) [PMID 15808510]; ESR2 (BioGRID) [PMID 29509190]; ESX1 (BIND) [PMID 15897875].
PC interacts with EVPL (BioGRID) [PMID 35831314]; FAHD1 (BioGRID) [PMID 33961781]; FAM174A (BioGRID) [PMID 33961781]; FASN (BioGRID) [PMID 26344197]; FBXO32 (BioGRID) [PMID 33462405]; FBXW5 (BioGRID) [PMID 37689310]; FBXW7 (BioGRID) [PMID 33658012]; FCN3 (BioGRID) [PMID 33961781]; FOXJ3 (BioGRID) [PMID 35831314]; G6PD (BioGRID) [PMID 35831314]; GNB2 (BioGRID) [PMID 26344197]; GOT1 (BioGRID) [PMID 8349677]; GOT2 (HPRD) [PMID 8349677]; GTF2B (BIND) [PMID 15897875]; H3-4 (BIND) [PMID 15494311]; H4C1 (BioGRID) [PMID 30804502]; H4C11 (BioGRID) [PMID 30804502]; H4C12 (BioGRID) [PMID 30804502]; H4C13 (BioGRID) [PMID 30804502]; H4C14 (BioGRID) [PMID 30804502]; H4C15 (BioGRID) [PMID 30804502]; H4C16 (BioGRID) [PMID 30804502]; H4C2 (BioGRID) [PMID 30804502]; H4C3 (BioGRID) [PMID 30804502]; H4C4 (BioGRID) [PMID 30804502].
PC interacts with H4C5 (BioGRID) [PMID 30804502]; H4C6 (BioGRID) [PMID 30804502]; H4C8 (BioGRID) [PMID 30804502]; H4C9 (BioGRID) [PMID 30804502]; HDAC1 (BioGRID) [PMID 34709266]; HDAC3 (BIND) [PMID 15494311, 15829968]; HDLBP (BioGRID) [PMID 36244648]; HECW2 (BioGRID) [PMID 24163370]; HOOK1 (BioGRID) [PMID 28718761]; HOOK3 (BioGRID) [PMID 28718761]; HSD3B2 (IntAct/BioGRID) [PMID 28514442, 33961781]; HSPA1A (BioGRID) [PMID 32687490]; HSPA1B (BioGRID) [PMID 32687490]; HSPA4 (BioGRID) [PMID 35657686]; HSPA7 (BioGRID) [PMID 32687490]; HSPA8 (BioGRID) [PMID 32687490]; HSPB1 (BioGRID) [PMID 30669930]; HUWE1 (BioGRID) [PMID 25147182]; IFI35 (BIND) [PMID 15380516]; IFIT1 (IntAct/BioGRID) [PMID 21642987]; IFT88 (IntAct) [PMID 27173435]; IGFN1 (BioGRID) [PMID 33961781]; IKBKB (BIND) [PMID 15494311]; ILF2 (BioGRID) [PMID 22939629]; ILF3 (BioGRID) [PMID 22939629].
PC interacts with JUN (BIND) [PMID 15546613, 15806162]; KAT5 (BIND) [PMID 15829968]; KBTBD4 (BioGRID) [PMID 33417871]; KDF1 (BioGRID) [PMID 32239614]; KDM1A (BioGRID) [PMID 34709266]; KIF14 (BioGRID) [PMID 31586073]; KLF2 (BIND) [PMID 15735666]; KLK5 (BioGRID) [PMID 26186194]; KPNA4 (BioGRID) [PMID 26344197]; LARP7 (BioGRID) [PMID 26725010]; LCOR (IntAct) [PMID 35914814]; LGALS9 (BioGRID) [PMID 31995728]; LRP1 (IntAct/BioGRID) [PMID 28514442]; LSM14A (BioGRID) [PMID 35831314]; LTN1 (BioGRID) [PMID 29540532]; LYRM7 (BioGRID) [PMID 33961781]; MALSU1 (BioGRID) [PMID 33961781]; MAP3K1 (BIND) [PMID 15829968]; MAPT (IntAct) [PMID 35063084]; MBD1 (BIND) [PMID 14633992]; MBD2 (BIND) [PMID 14633992]; MBD3 (BIND) [PMID 14633992]; MCCC1 (BioGRID) [PMID 24981860]; MCCC2 (BioGRID) [PMID 24981860]; MDH1 (IntAct) [PMID 34547241].
PC interacts with MDH2 (BioGRID/HPRD) [PMID 8349677]; ME1 (IntAct) [PMID 34547241]; MECP2 (BIND) [PMID 14633992]; MED1 (BIND) [PMID 15989967]; MTHFD1 (BioGRID) [PMID 22939629]; MYC (BIND/BioGRID) [PMID 15856024, 36424410]; MYCN (BIND) [PMID 15660126]; NAA40 (BioGRID) [PMID 33916271]; NAAA (BioGRID) [PMID 33961781]; NACA (BioGRID) [PMID 22939629]; NCOA3 (BIND) [PMID 15808510]; NCOR1 (BIND) [PMID 15829968]; NCOR2 (BIND) [PMID 15494311]; NDN (BioGRID) [PMID 32529326]; NFKB1 (BIND/IntAct) [PMID 15494311, 15829968, 25609649]; NPM1 (BioGRID) [PMID 20431927]; NR2C2 (BioGRID) [PMID 30463901]; NTRK1 (BioGRID) [PMID 25921289]; NUDCD2 (BioGRID) [PMID 32665550]; ORC2 (BIND) [PMID 15910003]; PAF1 (IntAct/BioGRID) [PMID 24981860]; PCCA (BioGRID) [PMID 24981860]; PCCB (BioGRID) [PMID 24981860]; PCDH7 (BioGRID) [PMID 36762613]; PFAS (BioGRID) [PMID 26344197, 35831314].
PC interacts with PHF21A (BioGRID) [PMID 34709266]; PIAS2 (BIND) [PMID 15580267]; PIGR (BioGRID) [PMID 34638806]; PINK1 (BioGRID) [PMID 33961781]; PLEKHA4 (BioGRID) [PMID 31091453]; PML (BioGRID) [PMID 34795231]; POLR2A (BIND) [PMID 15565158, 15808510, 15829968, 15899964]; PPP2R1A (BioGRID) [PMID 26344197]; PPP2R2B (IntAct) [PMID 19156129]; PPT2 (BioGRID) [PMID 22939629]; PRKN (BioGRID) [PMID 35256949, 35509820]; PSG1 (BioGRID) [PMID 26186194]; PTEN (BioGRID) [PMID 21532586]; PTPN9 (IntAct/BioGRID) [PMID 27880917]; RAB7A (IntAct/BioGRID) [PMID 26496610]; RAF1 (BioGRID) [PMID 36244648]; RARA (BioGRID) [PMID 20431927]; RB1 (BIND) [PMID 15716956]; RBL2 (BIND) [PMID 15525513]; RBX1 (BioGRID) [PMID 30349055]; RCOR1 (BioGRID) [PMID 34709266]; RECQL4 (BioGRID) [PMID 29229926]; RELA (BIND) [PMID 15494311, 15652748, 15660126]; RMC1 (IntAct/BioGRID) [PMID 33144569]; RNF113A (BioGRID) [PMID 35819319].
PC interacts with RPN1 (BioGRID) [PMID 26344197]; RPN2 (BioGRID) [PMID 26344197]; RPS3A (BioGRID) [PMID 22939629]; RUFY1 (BioGRID) [PMID 36282215]; RUVBL1 (BIND) [PMID 15829968]; RUVBL2 (BIND) [PMID 15829968]; SAR1A (BioGRID) [PMID 35844135]; SAR1B (BioGRID) [PMID 35844135]; SERPINB13 (BIND) [PMID 15829968]; SHC2 (BioGRID) [PMID 33961781]; SIRT4 (IntAct) [PMID 25525879]; SLAMF1 (IntAct/BioGRID) [PMID 28514442]; SLC25A3 (BioGRID) [PMID 26344197]; SP1 (BIND) [PMID 11988536]; SPCS3 (BioGRID) [PMID 33961781]; SPRTN (BioGRID) [PMID 33567341]; SRF (BIND) [PMID 15806162]; SSBP2 (BioGRID) [PMID 19759019]; STRAP (IntAct/BioGRID) [PMID 28514442, 33961781]; TAB2 (BIND) [PMID 15829968]; TAF1 (BIND) [PMID 15899964, 15988478]; TES (BioGRID) [PMID 28378594]; THBS3 (BioGRID) [PMID 26186194]; TMEM25 (BioGRID) [PMID 33961781]; TMEM87A (BioGRID) [PMID 33961781].
PC interacts with TMPO (BioGRID) [PMID 28902428]; TOP3B (BioGRID) [PMID 35748872]; TP53 (BioGRID) [PMID 31152661, 32807901]; TPSB2 (IntAct/BioGRID) [PMID 28514442]; TRIM23 (BioGRID) [PMID 35844135]; TRIM28 (BioGRID) [PMID 29955894]; TRIM67 (BioGRID) [PMID 36215168]; TSHR (IntAct/BioGRID) [PMID 26186194, 28514442]; TUFM (BioGRID) [PMID 22939629]; UBC (BioGRID) [PMID 27182664]; UBE2D1 (BIND) [PMID 15494311]; UBE2N (BioGRID) [PMID 18678647]; UBR5 (BioGRID) [PMID 32867711]; UQCRC2 (BioGRID) [PMID 26344197]; USP53 (BioGRID) [PMID 35654790]; USP7 (BioGRID) [PMID 36243803]; WDTC1 (BioGRID) [PMID 37689310]; WWP2 (BioGRID) [PMID 25071155]; XRCC3 (IntAct/BioGRID) [PMID 26496610]; XRCC5 (BIND) [PMID 15910003]; YARS2 (BioGRID) [PMID 33961781]; YBEY (IntAct/BioGRID) [PMID 28514442]; YWHAE (BIND) [PMID 15494311]; YWHAQ (IntAct/BioGRID) [PMID 36931259]; ZBTB17 (BIND) [PMID 15856024].
PC interacts with ZBTB33 (BIND) [PMID 15543138]; ZDHHC5 (IntAct) [PMID 31402609]; ZNF746 (BioGRID) [PMID 25315684]; ZNG1A (IntAct/BioGRID) [PMID 26186194, 28514442, 33961781]; ZRANB1 (BioGRID) [PMID 35944360].
PC is in a complex with MDH1 (IntAct) [PMID 14681455, 34547241]; ME1 (IntAct) [PMID 14681455, 34547241].